Mouse 125 DG
Mus musculus, Enrichr library Allen Brain Atlas 10x scRNA 2021

Set type: marker genes of a cell type
Resource: https://portal.brain-map.org/

Up-regulated or higher (24):
Ahcyl2 Btbd3 Cblb Cyp7b1 Dock10 Fam163b Gm28376 Gm42477 Il1rap Jph1 Kcnc3 Limd2 Lyst Maml2 Orai2 P2ry14 Pdzd2 Pitpnm2 Plekhg5 Rfx3 Rogdi Slc4a4 Trpm3 Zbtb20

Down-regulated or lower (425):
Map4, Itfg1, Tbc1d23, Tmsb10, Syngr3, Mien1, Larp4b, Ube2m, Stxbp1, Ptges3, Cdc37l1, Ids, Myh10, Fbxo9, Pfdn2, Mapk9, Dnm3, Ppp1r2, Cyria, Cdc42, Kdg4, Nmt2, Rab3a, Myl12b, Snx10,
Ppp2ca, Hdgfl3, Ptprn2, Tubb5, Impact, Atcay, Sdf2, Tceal9, Clstn3, Kmt2a, Pgrmc1, Selenok, Iqsec1, Hnrnpa1, Cplx1, Rbx1, Nsg1, Scn1b, Gabarap, Skp1, Fis1, Reep1, Plekhb2, Taok3, Tcaf1,
Pja1, Eif5a, Trappc6b, Idh3a, Araf, Clip1, Adam23, Mff, Mdh1, Rims2, Tppp, Psmd1, Dnaja1, Ssh2, Eif1b, Cdk5r2, Nmnat2, Mrpl27, Gmcl1, Max, Polr2m, Rab1a, Ap2b1, Atp9a, Trappc9,
Tubb4a, Disp2, Atp8a2, Gnl3l, Cend1, Ramac, Arln, Arl8a, Gnao1, Tspan3, Apba1, Dst, Lpgat1, Clasp2, Pld3, Afdn, Stx1b, Mapk8ip3, Adar, Rheb, Myo5a, Peg3, Dlgap4, Snhg11, Fgf12,
Zmynd8, Tceal5, Snrk, Hint1, Rsbn1, Rab7, Syngr1, Stmn1, Micu3, Bmerb1, Atp5f1d, Prkar1b, Pafah1b2, Mad1l1, Lonrf2, Oaz2, Chp1, Tmod2, Cacng2, Efr3a, Atp6v1c1, Chchd10, Shank1, Tusc2, Iscu,
Got2, Trim37, mt-Nd5, Mapre2, Ralbp1, Rnf187, Gng3, Akr1a1, Ttll7, Golga4, Rbfox2, Nlgn2, Pip5k1c, Ppig, Pik3ca, Atxn2, Slc8a1, Ap3s1, Ctsb, Nudc, Pnpla8, Hsp90aa1, Arl2bp, Atp6v1b2, Tspyl1,
Sec62, Cbarp, Cab39, Eno2, Guk1, Cntnap2, Tmem151a, Pdxp, Kcnq5, Clcn3, Ddx24, Rnf227, Rab11b, Gnai1, Rala, Rab6b, Tenm4, Eps15, Septin7, Dnajc5, Septin11, Nek1, Vxn, Dync1i1, Ghitm,
Bcas2, Rnf24, Ncoa7, Arhgap26, Cibar1, Ppip5k1, Set, Pcnp, Lamtor3, Kras, Uchl1, Mcrip1, Nat8l, Gad1, Srp19, Sult4a1, Stk16, Dzank1, Zwint, Reps2, Stx7, Apc, Gm4131, 2210408I21Rik, Sms,
Asic2, Nrxn2, Sfr1, Dennd5b, Cfdp1, Ubqln2, Zc3h15, Synj1, Spock2, Ly6h, Fmn2, Enpp5, Gpr158, Ppp2r1a, Tuba4a, Canx, Morf4l2, Ckb, Cltc, Fabp3, Ap4s1, Scd2, Lmbrd1, Slc12a5, Stau2,
Cwc15, Spred1, Rnf14, Zcchc18, Ociad1, Nenf, Igip, Habp4, Fam219a, Ywhaq, Hycc2, Necap1, Ppm1a, Sel1l, Bex3, Csrnp3, G3bp2, Tmem178b, Atp6v0e2, Scamp5, Rnf11, Gde1, Ap2m1, Elavl3, Elof1,
Ppp2r5c, Arfgef3, Atf2, Atf4, Npepps, Castor2, Cx3cl1, Psmd7, Abhd8, Cfl2, Arpc5l, Nol4, Macf1, Trim32, Cadm3, Rnf220, Stmn3, Selenot, B230209E15Rik, Scg5, Ptpn4, Sclt1, Evl, Scamp1, Pcdh7,
Spire1, Tuba1b, Mast2, Tmem183a, Emc10, Faim2, Astn1, Pak1, Clip3, Smim13, Mapk8, Tpi1, Rtl8b, Rangap1, Kif21a, Pde10a, Dnajc6, Map1lc3a, Atp6v1e1, Nars1, Rtl8a, Syt4, Vbp1, Nf1, Ube2d2a,
Usp9x, Mif, Rab11fip4, Adam22, Dmd, Txndc15, Slc38a1, Pkn2, Nudt19, Bpnt2, Alkbh8, Aktip, Sod1, Flywch1, Ube2ql1, Ap2a2, Vsnl1, Lysmd2, Tmx4, Nsd2, Purg, Fem1b, Reep5, Hspa4l, Nap1l1,
Anapc5, Ptpn9, Cds2, Tceal6, Apbb1, St13, Srgap2, Rab3c, Ntrk2, Kidins220, Ttc9b, Anapc11, Kifap3, Aig1, Srpk2, Smim48, Chd6, Slc6a17, Tsn, Gdap1, Ptprn, Cdkl5, Scn2b, Csnk1e, Cltb,
Spin1, Cacna1b, Wdfy3, Hdgf, Pitpna, Thrb, Hpf1, A230057D06Rik, Eif3j1, Btbd1, Gemin7, Ina, Rab14, Kif5a, Tgoln1, Hecw2, D8Ertd738e, Map7d2, Gria4, Got1, Ccdc124, Aff3, Arhgap32, Atp6ap2, Atp6v1g1,
Tspyl4, Dync1li2, Smdt1, Ppme1, Mrps12, Pgam1, Gpx4, Ttc19, Pcmt1, Rufy3, Ankrd12, Srcin1, Cpe, Swi5, Vdac1, Nfe2l1, Raph1, Klc1, Atp6ap1, Nap1l5, Dynlrb1, Apba2, Dusp3, Atxn7l3b, Sv2a,
Vti1b, Scoc, 1500011B03Rik, Epm2aip1, Gdi1, Zyg11b, Nrsn1, Clstn1, Spag5, Gsk3b, Chchd4, Cyrib, Kif1a, Rap1gds1, Bzw1, Bend6, Aplp2, Acadsb, Ppm1b, Homer1, Dnm1l, Snap47, 1700030F04Rik, Uhmk1, Znhit1
